Organism: Mus musculus
Source: MSigDB 2026.2.Mm, Mammalian Phenotype Ontology

Members (27):
Disc1, Maz, Trappc9, Tlcd3b, Wasf1, Gm2a, Tbx6, Grn, Zfp597, Pdzd8, Kctd13, Taok2, Nr2f1, Nfix, Reln, Map1b, Ppp4c, Doc2a, Gclm, Clcn3, Eml1, Cul3, Npas3, Chd7, Mvp,
Nr2e1, Magee2

Set: MP_ABNORMAL_FORNICATE_GYRUS_MORPHOLOGY
any structural anomaly of the horseshoe-shaped gyrus of the cerebral cortex that consists of the cingulate gyrus and the parahippocampal gyrus
Exact source: MP:0004169
